response to toxic substance
Sus scrofa, Gene Ontology annotations

Any process that results in a change in state or activity of a cell or an organism (in terms of movement, secretion, enzyme production, gene expression, etc.) as a result of a toxic stimulus.

Identifier: GO:0009636
Parent terms: is a response to chemical
Child terms with annotated genes: response to mycotoxin (1); cellular response to toxic substance (100); detoxification (114)
Aspect: biological process
Evidence codes: IBA biological aspect of ancestor; IEA electronic annotation; ISS sequence or structural similarity

Genes annotated directly (4):
- PON1 (paraoxonase 1): involved in, IBA; IEA
- PON2 (paraoxonase 2): involved in, IBA
- CCL3L1 (chemokine (C-C motif) ligand 3-like 1): involved in, ISS
- BLMH (bleomycin hydrolase): involved in, IBA

Genes annotated directly: involved in, IEA (6):
- BAX (BCL2 associated X, apoptosis regulator)
- AHR (aryl hydrocarbon receptor)
- TRPM6 (transient receptor potential cation channel subfamily M member 6)
- SLC23A1 (solute carrier family 23 member 1)
- SCN11A (sodium voltage-gated channel alpha subunit 11)
- KDSR (3-ketodihydrosphingosine reductase)

Further genes annotated to more specific terms (120):
A0A287AI89, A0A287ASH7, A0A8W4F7Q6, A0A8W4FJQ9, A0A900QS94, ABCB6, ABCG2A, ADH4, ADH5, ADK, AIFM2, AKR1A1, AKR7A2, ALDH1A1, ALDH2, ALDH3A1, ALOX5AP, AMBP, APOA4, APOE, APOM, AQP8, ATP7B, CAT, CCS,
CLIC1, CLIC2, CLYBL, CP, CPHL1, CYGB, DUOX1, DUOX2, EDN1, EDNRA, EPX, ESD, FABP1, GATD1, GDF1, GPX1, GPX2, GPX3, GPX4, GPX5, GPX6, GPX7, GPX8, GSR, GSTA1,
GSTK1, GSTM3, GSTO1, GSTO2, HAGH, HAGHL, LANCL1, LOC100623616, LOC102157639, LOC102166944, LPO, LTC4S, MAPDA, MB, MGST1, MGST2, MPO, MT-2B, MT1A, MT1C, MT1D, MT1E, MT1F, MT2B, MT3,
MT4, MTARC1, NXN, OPRD1, PCSK1N, PINK1, PNKD, PRDX1, PRDX2, PRDX3, PRDX4, PRDX5, PRDX6, PRXL2A, PTGS1, PTGS2, PXDN, RAB40B, RALBP1, RDH11, RDH12, SELENOS, SELENOT, SESN1, SESN2,
SLC11A1, SLC17A3, SLC22A2, SLC29A4, SLC39A8, SLC47A2, SLC67A1, SOD1, SOD2, SOD3, SRXN1, SUCLA2, TP53INP1, TPO, TRPA1, TXNRD1, TXNRD2, TXNRD3, UBIAD1, UPK3BL2
